PMC9326056-Table 3.xlsx-Sheet1-Up-regulated In Cancer And Associate With Poor Survival
Homo sapiens, Enrichr library Rummagene signatures

Study: PMC9326056
Set type: gene sets mined from supplementary tables of open-access papers
Resource: https://rummagene.com/

Labelled up (575):
AARS1 AATF ABCF1 ABL2 ACLY ACTL6A ACTN1 ADA ADAM17 ADAT1 ADD2 ADORA2B ADRA1B ADTRP AGPAT4 AGPS AIDA AKR1C1 AKR1C2 AKR1C3 AKR1C4 ALDOC ALG3 ALX1 AMIGO2
AMMECR1L AMZ1 AMZ2 ANAPC10 ANLN ANO1 ANP32A ANP32CP ANXA5 AP2B1 AP2M1 APP ARF3 ARL14EPL ARL6IP1 ARMC10 ARSI ASCC1 ASMT ASNS ATG5 ATIC ATP8B3 ATRN AURKA
AXL B4GALNT1 B4GALT3 BAG2 BASP1 BCAM BCAP31 BCHE BFAR BMS1 BRMS1L C1QL1 CALB1 CALCA CALU CAV1 CAV2 CBFB CBX3 CBY2 CCBE1 CCDC59 CCL26 CCT3 CCT4
CDC27 CDC42EP3 CDH6 CERS2 CFAP20 CFDP1 CGB1 CGB2 CGB3 CGB5 CGB7 CGB8 CHAT CHCHD2 CHCHD2P9 CHD1L CHGB CHRNA5 CHRNA9 CHRNB4 CHST11 CHURC1-FNTB CKAP5 CMC2 CMIP
CMSS1 CNIH4 CNTN5 COLGALT1 CORO1C COX7A2L CRCP CRKL CRYBA1 CSF2 CSGALNACT2 CSNK2A2 CT45A1 CT45A10 CT45A2 CT45A3 CT45A5 CT45A6 CT45A7 CT45A8 CT45A9 CTCFL CTTN CYB5B CYRIB
CYTH3 DCAF13 DCBLD1 DCBLD2 DCUN1D1 DDIT4 DDOST DDX18 DERL1 DGKG DHCR7 DHX16 DIABLO DIAPH3 DKK1 DKK3 DNAH14 DNTTIP1 DOLK DSCAM DSE DSG2 DUSP10 E2F4 EFNB2
EGFR EIF2AK1 EIF5A2 ELAPOR2 ELFN2 EMC8 ENTREP3 EQTN ERAL1 ERCC3 ERP44 EVA1A F2RL1 FADD FADS3 FAF2 FAM120A FAM169A FAM216A FAM3C FBXO7 FCGR2A FEZ1 FKBP14 FLNA
FNTB FOXA2 FOXB1 FRMD5 FSIP2 FTH1 FUBP1 FUBP3 G2E3 G3BP1 G6PD GABRA3 GABRR1 GALNT14 GALNT2 GANAB GAST GATAD1 GDI1 GEMIN2 GFY GGCT GHRH GLA GLS
GNA12 GNG10 GNGT1 GNPDA1 GOPC GPN1 GPR180 GPR50 GPR87 H2AC25 H2BC5 H2BW1 H3C13 H3C14 H3C15 HAUS6 HBQ1 HEXB HMGXB3 HMMR HNRNPC HNRNPCL1 HNRNPCL2 HNRNPCL4 HNRNPK
HOXA1 HOXA10 HOXA11 HOXB8 HOXB9 HPRT1 HSP90AA1 HSP90AA4P HSP90AB1 HSP90AB3P HSP90B1 HSP90B2P HSPA5 HSPD1 HSPH1 HTR2C IAPP IFT20 IGF2BP2 IGSF11 IL1A IL1RAP INHBA INSIG2 INTS8
IRAK1 IRF6 ITGA3 ITGA5 ITGB6 JKAMP KBTBD2 KCNH3 KCTD5 KDELR1 KDELR2 KIF1A KIF7 KLF7 KLK4 KLK9 KNSTRN KPNA2 KPNB1 L1CAM LAMA3 LAMB3 LAPTM4B LASP1 LCLAT1
LGALS1 LHB LHX1 LIMA1 LIMS1 LRP12 LRRC59 LRRC9 LSM12 LSR MAD2L1 MAGEA1 MAGEA10 MAGEA11 MAGEA12 MAGEA2 MAGEA2B MAGEA3 MAGEA4 MAGEA6 MAGEA8 MAGEA9 MAGEA9B MAGEB1 MAGEB2
MAGEB4 MAGEC2 MANBA MAP7D3 MARK4 MARVELD3 MCEMP1 MED15 METTL5 MINPP1 MKRN3 MME MMP14 MNAT1 MORF4L2 MPLKIP MR1 MRPL47 MRPS23 MSANTD3 MSC MTDH MTERF1 MTHFD2 MTHFS
MXRA7 MYO1B NAE1 NAT10 NCBP2 NCBP2L NCSTN NEK6 NETO2 NEU1 NIFK NIP7 NIPSNAP1 NKRF NMD3 NME7 NMUR2 NOLC1 NONO NOP58 NPTX1 NPW NRSN2 NSMCE2 NT5E
NUDCD1 NUDT10 NUDT11 NUP37 NUP93 OAF OLR1 OR5M11 ORC5 OSGIN2 OSTC OSTM1 OXCT2 P4HA1 PAFAH1B2 PAH PAICS PANX2 PAPPA2 PARN PCGF2 PDCD10 PDGFA PDIA3 PDIA6
PDX1 PFN2 PGK1 PGM3 PHF5A PIGS PITPNB PJA1 PKHD1 PLAU PLK1 PLOD2 PLS3 PMFBP1 PNMA1 PNO1 POLD2 POLE3 PON2 POU6F2 PPHLN1 PPIL1 PPME1 PPP1R14C PPP1R18
PRELID2 PRPS1 PRR11 PSMA6 PSMC2 PSMD10 PSMD11 PSMD14 PSMD2 PSMD5 PSMD7 PTDSS1 PTGES3 PVR PXN PYGL RAB32 RAB5C RALB RASGRF1 RCN1 RCN2 RDH11 RELT RNF121
RNF26 RPN2 RRAS2 RSPO4 RTN4R RTTN RYR2 SCG5 SCGN SEC14L2 SEMA3A SENP2 SERPINH1 SET SETSIP SFTPB SFXN1 SH3KBP1 SHC1 SHCBP1 SKA2 SLC15A4 SLC16A3 SLC20A1 SLC25A17
SLC25A32 SLC29A4 SLC2A6 SLC2A9 SLC30A10 SLC30A6 SLC35A2 SLC35G1 SLC38A6 SLC38A7 SLC39A1 SLC5A12 SLC6A15 SLC7A6OS SLCO1B1 SLCO1B3 SLCO1B7 SMS SMURF2 SMYD2 SMYD3 SNAPC1 SNW1 SNX10 SOX1
SPG21 SPINK4 SQLE SRSF9 SSB SSR3 STARD3NL STARD4 STC1 STC2 STEEP1 STIP1 STK3 STRAP STX1A STX3 SUMO1 SUPT3H SURF4 SUSD1 SYT1 SYT12 TBL1XR1 TBL2 TBPL1
TCFL5 TDRD5 TENM2 TEX19 TINAGL1 TLCD5 TLR2 TMED7 TMED7-TICAM2 TMEM163 TMEM177 TMEM185B TMEM230 TMEM236 TMEM87B TMEM9 TMEM92 TMEM97 TMX1 TNFRSF12A TOMM34 TOR1A TOR1B TPP1 TPST1
TPTE TPTE2 TRIB3 TRIM10 TRIM15 TRPA1 TRPC4 TSEN15 TSN TSPAN5 TTC7B TTC9C TTPAL TUBA1B TXNDC12 TXNDC9 TXNRD1 TYW2 UBE2A UBE2E3 UBE2Q1 UBQLN1 UCHL1 UGGT1 UGGT2
UHRF2 UIMC1 ULBP1 ULBP2 ULBP3 USB1 USP14 UTP6 VCF1 WDR54 WDR75 WNT7A XPR1 YARS2 YWHAG YWHAQ ZCCHC12 ZCCHC18 ZDHHC16 ZDHHC9 ZNF281 ZNF639 ZNF697 ZP1 ZP3
